Set: PE(20:4(8Z,11Z,14Z,17Z)/22:4(7Z,10Z,13Z,16Z))
Species: Homo sapiens
Database: Harmonizome dataset HMDB Metabolites of Enzymes
Link: http://www.hmdb.ca/metabolites/HMDB09438
Set type: metabolite
Association: protein-metabolite associations by manual literature curation
Measurement: association by literature curation

Genes (42):
- ABHD4 (abhydrolase domain containing 4, N-acyl phospholipase B)
- ATP10A (ATPase phospholipid transporting 10A (putative))
- ATP10B (ATPase phospholipid transporting 10B (putative))
- ATP10D (ATPase phospholipid transporting 10D (putative))
- ATP11A (ATPase phospholipid transporting 11A)
- ATP11B (ATPase phospholipid transporting 11B (putative))
- ATP11C (ATPase phospholipid transporting 11C (ATP11C blood group))
- ATP8A1 (ATPase phospholipid transporting 8A1)
- ATP8A2 (ATPase phospholipid transporting 8A2)
- ATP8B1 (ATPase phospholipid transporting 8B1)
- ATP8B2 (ATPase phospholipid transporting 8B2)
- ATP8B3 (ATPase phospholipid transporting 8B3)
- ATP8B4 (ATPase phospholipid transporting 8B4 (putative))
- ATP9A (ATPase phospholipid transporting 9A)
- CEPT1 (choline/ethanolamine phosphotransferase 1)
- NAPEPLD (N-acyl phosphatidylethanolamine phospholipase D)
- PEBP1 (phosphatidylethanolamine binding protein 1)
- PEBP4 (phosphatidylethanolamine binding protein 4)
- PEMT (phosphatidylethanolamine N-methyltransferase)
- PISD (phosphatidylserine decarboxylase)
- PLA2G10 (phospholipase A2 group X)
- PLA2G12B (phospholipase A2 group XIIB)
- PLA2G1B (phospholipase A2 group IB)
- PLA2G2D (phospholipase A2 group IID)
- PLA2G2E (phospholipase A2 group IIE)
- PLA2G2F (phospholipase A2 group IIF)
- PLA2G3 (phospholipase A2 group III)
- PLA2G4A (phospholipase A2 group IVA)
- PLA2G4B (phospholipase A2 group IVB)
- PLA2G5 (phospholipase A2 group V)
- PLA2G6 (phospholipase A2 group VI)
- PLD1 (phospholipase D1)
- PLD2 (phospholipase D2)
- PLD3 (phospholipase D family member 3)
- PLD4 (phospholipase D family member 4)
- PLSCR1 (phospholipid scramblase 1)
- PLSCR2 (phospholipid scramblase 2)
- PLSCR3 (phospholipid scramblase 3)
- PLSCR4 (phospholipid scramblase 4)
- PLSCR5 (phospholipid scramblase family member 5)
- PLTP (phospholipid transfer protein)
- SELENOI (selenoprotein I)
